POU6F2 (POU class 6 homeobox 2)
Homo sapiens, ChEA3 tissue library, pancreas

Content: genes co-expressed with the factor in samples of this tissue

Co-expressed genes (300):
KCNJ6, DSCAM, HYDIN2, PSMD8P1, RP11-713H12.2, SOX5, RP11-247I13.6, RP11-640N20.5, MBD5, ZNF382, RP11-1113L8.6, SCN3B, GRIA3, MTRNR2L6, ST18, ABI2, UNC80, MTRNR2L10, PBOV1, ZNF571, LHFPL7, NLRP11, ZC3H14, FAM241A, ATXN7,
SERPINA10, MTRNR2L1, GNAI1, PCLO, MAGI2, CNKSR3, UPB1, RP11-393I2.2, AC006427.2, SSBP2, PPP2R2B, CALM2P2, ZNF462, RP11-529H22.1, AAK1, RP1L1, MTRNR2L12, MYO16, FRMPD3, POTEI, ABCC9, FAM167A, MIA2, TENM1, AKAP6,
DNAH6, ANK2, REV3L, MASP2, RP11-316K19.3, HNRNPA1P14, ATP6V0A2, RP5-1173P7.1, CACNA1D, RP11-12A20.11, RP11-425D10.1, ZNF774, CACNB2, RP11-573M3.3, KSR2, HELZ, GNRHR2, SCN8A, RP11-216M21.1, MTCO3P28, AGO3, LRP2BP, KMT2C, LRRTM2, CTD-2010I16.1,
MTND4P14, CYP4F62P, SPRED3, CACNA1A, MAPK6P3, MTATP6P11, CYP4F30P, CLIP3, EFCAB5, OCLM, MTRNR2L8, NPM1P30, ORC4, RP11-325E14.5, EEF1B2P7, USF3, MTCO3P39, DAO, RP4-730D4.1, CEP126, MLYCD, CACNA1C, RP11-226E21.4, HSPD1P11, RP11-571F15.2,
ARL2BPP5, RP11-289A15.1, KRTAP11-1, CTD-2339M3.1, XKR4, MTRNR2L11, PCM1, GLI3, ASH1L, RLIMP1, GPR75, EYS, AC073333.1, AC069063.2, MTND1P11, PABPC1P11, HADHAP1, IRAK1BP1, OPRM1, SPATA6L, RP11-1023L17.1, RP11-712B9.6, TAC4, NPAP1, TET2,
ATCAY, CTXND1, ARHGEF9, AC079753.4, PDK3, ENPP1, ZNF585B, EP300, AC007237.2, PRLR, XRN1, ZNF442, LCLAT1, MTCO1P11, MTATP6P22, RPL12P20, MTRNR2L5, REL, PTH2R, GSG1, HMGB3P32, TPM3P1, NMNAT2, PIAS1, RIMS2,
DCDC1, PTP4A1P7, MTND5P14, SNRPEP9, MTND6P5, FAM47E, CYCSP22, OR52R1, ZDHHC14, RP11-153M7.3, DYNLT3P1, ZNF585A, ZNF19, RAB3B, DDX3P1, OR51F1, PDE3B, OLA1P3, LHFPL5, SSX7, GPATCH2L, IGFL3, UHRF2P1, TNRC6B, RSL24D1P8,
AMMECR1LP1, BLOC1S6, MORC4, DDX18P1, NPY6RP, A1CF, GABRB2, ATXN3, HMGB3P7, TMEM45A, RP11-157L3.11, TAS2R63P, ZNF280D, NHLRC2, RP11-452D2.2, MTND5P26, GATAD2B, CTD-2325K12.1, MTCO3P35, OR1F12P, TRIM67, BTBD18, DIP2C-AS1, CA10, DDHD1,
ZNF8, CRYBB2P1, RP11-759A9.2, NRXN1, LRRC37B, HERC2P8, RP11-648L3.1, PLEKHA1, RGS7, CEP68, SAR1B, HERC2P5, FBXL20, DAPK2, RNF150, IQCN, TIGD1, RP11-1109M24.14, ATP9B, FKBP1AP2, SLC7A14, MTND5P2, SETBP1, SHISA7, RP1-130L23.1,
CDKL5, ITPR1, PCDHGA8, RPS3P2, BP-21201H5.1, CTD-2560C21.1, NYAP2, RP11-814E24.3, MDM4, DNAJB7, MUC7, NAV1, WDFY2, PRDM7, ADCY2, ZBTB37, KIF6, PHF3, FSIP2, ESR2, IKZF4, RP11-301M17.2, RICTOR, NPIPB6, MAMLD1,
OR51F2, UTS2B, PCDHGA6, MFSD1P1, XPNPEP3, RALGAPA1P1, PDE6A, ZNF891, HSPA8P19, PGR, SLC35F4, NDUFB10P2, ZNF791, APC, WDPCP, SETD2, CYP4V2, CNOT4, CYSLTR1, SPIN2A, RP11-414C16.1, RP11-382B18.5, BSN, TRIM33, JMJD1C,
CYP8B1, PER2, RP11-834C11.7, OLA1P1, USP49, ACSM2A, OR52E2, SLC4A5, VSNL1, AC002400.1, OR1D2, KMT2A, TAS2R15P, SEPTIN7P2, ARFGEF3, GALNT13, NF1, RNF32, RP11-677N16.1, ZNF793, RPL39P29, GRIK2, KLHL3, UBN2, RP11-551L14.4
